# nephrotic syndrome type 8

Organism: Homo sapiens
Source: Rat Genome Database disease ontology annotations
Evidence codes: IAGP association of genotype and phenotype

A familial nephrotic syndrome characterized by neonatal or early childhood onset steroid resistant renal disease that has material basis in homozygous or compound heterozygous mutation in the ARHGDIA gene on chromosome 17q25.

Genes annotated directly (1):
- ARHGDIA (Rho GDP dissociation inhibitor alpha): IAGP from ClinVar; IAGP from OMIM; IAGP from ClinVar PMID:25741868; 1 more

Identifier: DOID:0080389
Synonyms: ARHGDIA-RELATED CONDITION; NPHS8
Parent terms: is a autosomal recessive disease; is a familial nephrotic syndrome
